Hypothalamic hamartoma
Homo sapiens, Human Phenotype Ontology gene annotations

The presence of a hamartoma of the hypothalamus.

Identifier: HP:0002444
Parent terms: is a Cerebral hamartoma; is a Abnormal hypothalamus morphology

Genes with this phenotype in their diseases (17):
- CPLANE1 (ciliogenesis and planar polarity effector complex subunit 1): orofaciodigital syndrome type 6 (OMIM:277170, 5/12); Orofaciodigital syndrome type 6 (ORPHA:2754, occasional)
- TOPORS (TOP1 binding arginine/serine rich protein, E3 ubiquitin ligase): Orofaciodigital syndrome type 6 (ORPHA:2754, occasional)
- TMEM231 (transmembrane protein 231): Orofaciodigital syndrome type 6 (ORPHA:2754, occasional)
- KIF7 (kinesin family member 7): Orofaciodigital syndrome type 6 (ORPHA:2754, occasional)
- OFD1 (OFD1 centriole and centriolar satellite protein): orofaciodigital syndrome I (OMIM:311200); Orofaciodigital syndrome type 6 (ORPHA:2754, occasional)
- VPS16 (VPS16 core subunit of CORVET and HOPS complexes): dystonia 30 (OMIM:619291, 1/16)
- TCTN3 (tectonic family member 3): Orofaciodigital syndrome type 6 (ORPHA:2754, occasional)
- SIX6 (SIX homeobox 6): anophthalmia/microphthalmia-esophageal atresia syndrome (OMIM:206900)
- KIAA0753 (KIAA0753): Orofaciodigital syndrome type 6 (ORPHA:2754, occasional)
- SMO (smoothened, frizzled class receptor): congenital hypothalamic hamartoma syndrome (OMIM:241800, 2/2)
- GLI3 (GLI family zinc finger 3): Pallister-Hall syndrome (ORPHA:672, obligate); Pallister-Hall syndrome (OMIM:146510, 11/11)
- SOX2 (SRY-box transcription factor 2): anophthalmia/microphthalmia-esophageal atresia syndrome (OMIM:206900)
- PDE6D (phosphodiesterase 6D): Orofaciodigital syndrome type 6 (ORPHA:2754, occasional)
- TMEM216 (transmembrane protein 216): Orofaciodigital syndrome type 6 (ORPHA:2754, occasional)
- MAN2C1 (mannosidase alpha class 2C member 1): congenital disorder of deglycosylation 2 (OMIM:619775, 2/5)
- TIAM1 (TIAM Rac1 associated GEF 1): neurodevelopmental disorder with language delay and seizures (OMIM:619908, 1/3)
- FAM149B1 (family with sequence similarity 149 member B1): Orofaciodigital syndrome type 6 (ORPHA:2754, occasional)
